Organism: Homo sapiens
Source: ChEA3 tissue library, ovary
Content: genes co-expressed with the factor in samples of this tissue

Co-expressed genes (300):
PGLYRP4, OR4A19P, ATP6V0A4, SLC7A13, RRH, CNTNAP4, GUCA1C, OR14J1, CD300LD, NME8, BTBD10P1, SYNPR, ANKRD18DP, CALCR, P2RY10, LRRIQ1, SEPTIN14P19, CHIAP2, OR6V1, ETNPPL, FOXD4L4, TCHHL1, ARMC12, MROH2B, TMEM207,
FOLH1, AC108868.3, ERVFRD-1, ATP13A4, WEE2, SERPINB11, GABRA4, CFAP61, NEUROD4, ANKRD30BP2, FAM106A, SPATA31D5P, ANKRD20A7P, ENAM, GOLGA8R, SLC9B1, AXDND1, OR4E2, PSG7, SP140, PATE4, OR52K2, PZP2P, CLEC12A, AC004987.9,
CD200R1, MGAT4D, MGAM2, DCX, PRR20C, GRIA3, HTR2C, C11orf65, OR5B3, BPI, CLNK, CNBD1, ARGFX, OR52B1P, RANBP3L, SLC26A5, NBPF25P, SELP, SMG1P1, OR56A3, FLG2, ZPBP2, SLC9C1, MMP27, ZNF705B,
OR52B6, ABCC12, OR13D1, PPFIA2, GABRR3, SSX3, MYH8, MORC1, HEPHL1, ANKRD20A4P, CTAGE1, CLCA3P, MUC17, INTS4P2, IFNA10, IL23R, SPDYE7P, RGPD3, CH17-164J11.1, USP17L11, ADAD1, OR4H12P, OR10J3, OR51G1, TRIM53CP,
ANKRD30B, RP11-1396O13.14, SPANXN4, CSMD2, OR52I2, UBTFL5, OR10J1, OR10H4, RP11-526D8.7, TSBP1, OR4C5, TARDBPP2, CTD-2132H18.5, CCDC175, SSU72L3, TCP11X3P, OR2M4, ENTHD1, ZNF705CP, DDX4, LRRC72, UNC5D, NF1P2, IFNA4, DEFB107B,
OR2M3, OR1L4, TMPRSS11F, AC104389.32, OR6C3, OR4G1P, CYLC1, IL22, OR10A5, KIR3DL1, UGT2B25P, OR4K8P, PTPN20CP, UGT2B28, OR2T2, CTD-3187F8.12, AC125634.1, FMO4, DEFB104B, OR52A5, OR10Z1, BPIFC, OR12D1, MROH9, ADAM7,
OR2T4, OR6C75, RP13-157F18.2, OR6C4, OR2AK2, OR8B12, OR4K11P, OR2M2, OR56A5, DEFB108B, KRTAP20-3, TRIM64C, OR1L1, AC079395.1, RP11-1378G18.1, TRGJ1, TRGJ2, TRIM77BP, OR4F21, POTEB, DGAT2L6, RP11-163O19.10, OR4B1, DEFB109B, DEFB108A,
RFX6, TCP11X1, OR4F4, KIR3DL2, PASD1, CABS1, IL36B, SEMG1, PDE6C, OR2W1, GPR139, RHAG, RIT2, SLC22A24, DEFB104A, TRIM51G, ERVV-1, TPTE2P3, LALBA, OR52E2, OR2L2, RP11-294C11.1, CXorf51B, PRAMEF6, OR2T6,
SPMIP7, TPTE2, GPRC6A, UGT2B24P, OR2M1P, OR10J4, OR52J3, GOLGA8DP, NAIP, CH17-13I23.1, RP11-56P9.11, OR2T1, PRAMEF25, SLC9B1P4, OR4C13, PRAMEF33, LRRC74A, DEFB119, SLC25A31, OR6K4P, DEFB106B, KIR3DP1, ZNF72BP, DEFB109A, OR2H1,
OR52D1, SMG1P6, UOX, FRMD7, FRMPD2B, CR1L, MTCO3P23, DNAH8, OR4Q3, AC006548.19, RP11-294C11.11, GUCY2F, CPO, SCN11A, DEFB128, LIPM, DEFB115, OR10K1, PPP1R3A, SAXO1, OR10K2, RSPO2, OR4F17, SEMG2, TCP11X2,
OR56B1, SMR3A, NF1P1, PPIAL4E, RP11-294C11.8, RP11-119D9.4, RP11-626K17.5, AMBN, CFAP141, KRTAP21-1, CCNYL3, OR10A4, POTEB2, BMS1P15, OR4A47, OR6K2, SLC15A5, SULT1C3, IGKV2D-26, GSTA6P, RP11-513D4.1, OR2L13, DEFB121, RGPD8, SPINT4,
LACRT, ZC2HC1B, IL9, CTBP2P1, MUC12, OR51A7, OR52B4, RP11-481N16.1, DNASE2B, OTOA, OR14C36, FAM106C, WDR64, CASP1P2, CRISP1, SLC9B1P3, OR4X1, ZP2, OR51D1, SLCO6A1, TRIM51CP, GSTA12P, FABP9, PLCZ1, WFDC9

Transcription factor: EBF2 (EBF transcription factor 2)
